# cerebellar disease

Organism: Rattus norvegicus
Source: Rat Genome Database disease ontology annotations
Further genes annotated only to more specific terms: 501
Evidence codes: ISO sequence orthology; ISS sequence or structural similarity

A brain disease that is characterized by damage to brain substance located in cerebellum; has symptom ataxia, has symptom dysarthria, and has symptom cerebellar cognitive affective syndrome.

Genes annotated directly (12):
- Ahi1 (Abelson helper integration site 1): ISO from CTD PMID:20371615
- Arhgef9 (Cdc42 guanine nucleotide exchange factor 9): ISO from ClinVar
- Bcl11a (BCL11 transcription factor A): ISO from ClinVar
- Cask (calcium/calmodulin dependent serine protein kinase): ISO from CTD PMID:19165920
- Med12 (mediator complex subunit 12): ISO from ClinVar PMID:25741868
- Nos1 (nitric oxide synthase 1): ISO from CTD PMID:25511929
- Ptf1a (pancreas associated transcription factor 1a): ISO from CTD PMID:15543146
- Rpgrip1l (Rpgrip1-like): ISO from CTD PMID:17558407
- Scn8a (sodium voltage-gated channel alpha subunit 8): ISO from ClinVar PMID:25741868
- Tinf2 (TERF1 interacting nuclear factor 2): ISO from CTD PMID:18252230
- Zeb2 (zinc finger E-box binding homeobox 2): ISO from CTD PMID:29326173
- Zfp423 (zinc finger protein 423): ISS from MouseDO

Identifier: DOID:2786
Synonyms: cerebellar diseases; Cerebellar Disorder; cerebellar disorders; Cerebellar Dysfunction; Cerebellar Dysfunctions; Cerebellar Syndrome
Parent terms: is a brain disease
Child terms with annotated genes: L-2-hydroxyglutaric aciduria (1); Joubert syndrome (82); pontocerebellar hypoplasia (28); cerebellar hypoplasia (80); leukodystrophy and cerebellar atrophy (1); Dandy-Walker syndrome (45); Neurodevelopmental Disorder with Hypotonia and Cerebellar Atrophy, with or without Seizures (1); Cerebellar Neoplasms (3); PORETTI-BOLTSHAUSER SYNDROME (1); Cerebellar, Ocular, Craniofacial, and Genital Syndrome (1); Glycosylphosphatidylinositol Biosynthesis Defect 15 (1); primary cerebellar degeneration (338)
